# phorbol ester receptor activity

Organism: Rattus norvegicus
Source: Gene Ontology annotations
Aspect: molecular function
Evidence codes: IEA electronic annotation; TAS traceable author statement

Combining with a phorbol ester and transmitting the signal to initiate a change in cell activity.

Genes annotated directly (3):
- Chn1 (chimerin 1): enables, TAS PMID:1445199; IEA
- Chn2 (chimerin 2): enables, TAS PMID:8440677; IEA
- Chn3 (chimerin 3): enables, IEA

Identifier: GO:0001565
Parent terms: is a signaling receptor activity
